Structure: T7 rib cartilage condensation
Species: Mus musculus
Database: Alliance of Genome Resources curated wild-type expression
Identifier: EMAPA:19453
Parent terms: part of rib cartilage condensation
Aspect: anatomical structure

Genes expressed here (1):
- Gdf5 (growth differentiation factor 5): (TS22, RNA in situ) PMID:9012517
